Organism: Homo sapiens
Source: miEAA, NPInter mature

microRNAs (1):
hsa-miR-92a-1-5p

microRNA set: DUSP10
